# CDS2

Organism: Homo sapiens
Source: Harmonizome dataset Pathway Commons Protein-Protein Interactions
Set type: interacting protein
Association: protein-protein associations from low-throughput or high-throughput protein-protein interaction data
Measurement: association by data aggregation

CDP-diacylglycerol synthase (phosphatidate cytidylyltransferase) 2. Breakdown products of phosphoinositides are ubiquitous second messengers that function downstream of many G protein-coupled receptors and tyrosine kinases regulating cell growth, calcium metabolism, and protein kinase C activity. This gene encodes an enzyme which regulates the amount of phosphatidylinositol available for signaling by catalyzing the conversion of phosphatidic acid to CDP-diacylglycerol. This enzyme is an integral membrane protein localized to two subcellular domains, the matrix side of the inner mitochondrial membrane where it is thought to be involved in the synthesis of phosphatidylglycerol and cardiolipin and the cytoplasmic side of the endoplasmic reticulum where it functions in phosphatidylinositol biosynthesis. Two genes encoding this enzyme have been identified in humans, one mapping to human chromosome 4q21 and a second to 20p13. [provided by RefSeq, Jul 2008] (NCBI Entrez Gene Database, 8760)

Genes (5):
TSG101 UBC CLN3 NRF1 CLN5

Link: http://www.ncbi.nlm.nih.gov/gene/8760
